# ITK (IL2 inducible T cell kinase)

Organism: Homo sapiens
Source: KEA3, PTMsigDB library
Content: substrates from PTMsigDB

Substrates (9):
- ITK (IL2 inducible T cell kinase)
- LCP2 (lymphocyte cytosolic protein 2)
- PLCG1 (phospholipase C gamma 1)
- BTK (Bruton tyrosine kinase)
- HAVCR2 (hepatitis A virus cellular receptor 2)
- BMX (BMX non-receptor tyrosine kinase)
- DEF6 (DEF6 guanine nucleotide exchange factor)
- TEC (tec protein tyrosine kinase)
- SIGLEC10 (sialic acid binding Ig like lectin 10)
